Organism: Macaca mulatta
Source: Gene Ontology annotations
Aspect: molecular function
Evidence codes: IEA electronic annotation

Genes annotated directly (1):
- TGFBR3: enables, IEA

GO term: transforming growth factor beta receptor activity, type III
Combining with transforming growth factor beta to initiate a change in cell activity; facilitates ligand binding to type I and type II TGF-beta receptors.
Identifier: GO:0070123
Synonyms: type III TGF-beta receptor activity; type III TGFbeta receptor activity; type III transforming growth factor beta receptor activity
Parent terms: is a transforming growth factor beta receptor activity
